GW589961A
Homo sapiens, DSigDB

Evidence: kinase inhibitor profiling, GSK panel

Targets (3):
- DDR2 (discoidin domain receptor tyrosine kinase 2): 14.75% of control activity at 1uM
- KIT (KIT proto-oncogene, receptor tyrosine kinase): 8.85% of control activity at 1uM; 9.19% of control activity at 1uM
- PDGFRA (platelet derived growth factor receptor alpha): 7.36% of control activity at 1uM; 14.49% of control activity at 1uM
